Organism: Homo sapiens
Source: Harmonizome dataset HMDB Metabolites of Enzymes
Set type: metabolite
Association: protein-metabolite associations by manual literature curation
Measurement: association by literature curation

Genes (34):
- PNPLA4 (patatin like domain 4, phospholipase and triacylglycerol lipase)
- P4HB (prolyl 4-hydroxylase subunit beta)
- CEL (carboxyl ester lipase)
- APOA1 (apolipoprotein A1)
- PNPLA3 (patatin like domain 3, 1-acylglycerol-3-phosphate O-acyltransferase)
- PNLIPRP2 (pancreatic lipase related protein 2 (gene/pseudogene))
- LIPA (lipase A, lysosomal acid type)
- MOGAT1 (monoacylglycerol O-acyltransferase 1)
- MTTP (microsomal triglyceride transfer protein)
- MOGAT2 (monoacylglycerol O-acyltransferase 2)
- PNLIP (pancreatic lipase)
- CES1 (carboxylesterase 1)
- DGAT1 (diacylglycerol O-acyltransferase 1)
- MOGAT3 (monoacylglycerol O-acyltransferase 3)
- CPT2 (carnitine palmitoyltransferase 2)
- APOE (apolipoprotein E)
- MGLL (monoglyceride lipase)
- CD36 (CD36 molecule (CD36 blood group))
- CPT1A (carnitine palmitoyltransferase 1A)
- APOB (apolipoprotein B)
- PNLIPRP1 (pancreatic lipase related protein 1)
- APOA4 (apolipoprotein A4)
- SLC27A1 (solute carrier family 27 member 1)
- CETP (cholesteryl ester transfer protein)
- LIPE (lipase E, hormone sensitive type)
- LIPG (lipase G, endothelial type)
- CPT1B (carnitine palmitoyltransferase 1B)
- LIPF (lipase F, gastric type)
- PLB1 (phospholipase B1)
- APOC3 (apolipoprotein C3)
- LIPC (lipase C, hepatic type)
- DGAT2 (diacylglycerol O-acyltransferase 2)
- LPL (lipoprotein lipase)
- APOA5 (apolipoprotein A5)

Set: TG(18:4(6Z,9Z,12Z,15Z)/20:3n6/20:4(8Z,11Z,14Z,17Z))
Link: http://www.hmdb.ca/metabolites/HMDB55466
